microRNA set: proton motive force-driven mitochondrial ATP synthesis (GO:0042776)
Species: Homo sapiens
Database: miEAA, GO Annotations indirect mature

microRNAs (610):
hsa-miR-5580-3p hsa-miR-134-3p hsa-miR-130a-5p hsa-miR-3907 hsa-miR-8084 hsa-miR-7153-3p hsa-miR-6780a-5p hsa-miR-3159 hsa-miR-548ai hsa-miR-5197-5p hsa-miR-6718-5p hsa-miR-3652 hsa-miR-4695-5p hsa-miR-6847-3p hsa-miR-6732-5p hsa-miR-4293 hsa-miR-633 hsa-miR-548ag hsa-miR-3155a hsa-miR-3149 hsa-miR-222-3p hsa-miR-130b-5p hsa-miR-4430 hsa-miR-3194-3p hsa-miR-101-3p
hsa-miR-2113 hsa-miR-634 hsa-miR-4700-5p hsa-miR-1292-3p hsa-miR-423-5p hsa-miR-7106-5p hsa-miR-545-5p hsa-miR-519c-5p hsa-miR-1226-3p hsa-miR-4468 hsa-miR-1233-5p hsa-miR-3688-5p hsa-miR-374b-5p hsa-miR-491-5p hsa-miR-6499-3p hsa-miR-6127 hsa-miR-1253 hsa-miR-4651 hsa-miR-3689d hsa-miR-1303 hsa-miR-6771-5p hsa-miR-377-5p hsa-miR-3143 hsa-miR-940 hsa-miR-16-5p
hsa-miR-616-5p hsa-miR-384 hsa-miR-1229-3p hsa-miR-4659b-5p hsa-miR-6883-5p hsa-miR-205-5p hsa-miR-6086 hsa-miR-4252 hsa-miR-10b-5p hsa-miR-3606-5p hsa-miR-3663-5p hsa-miR-23b-3p hsa-miR-4723-5p hsa-miR-26a-5p hsa-miR-3976 hsa-miR-377-3p hsa-miR-4722-5p hsa-miR-874-3p hsa-miR-9-3p hsa-miR-3922-5p hsa-miR-6847-5p hsa-miR-3177-5p hsa-miR-7150 hsa-miR-6778-5p hsa-miR-632
hsa-miR-4769-5p hsa-miR-4251 hsa-miR-661 hsa-miR-378a-5p hsa-miR-8065 hsa-miR-4789-5p hsa-miR-4735-5p hsa-miR-27b-3p hsa-miR-513a-3p hsa-miR-24-3p hsa-miR-4273 hsa-miR-1908-5p hsa-miR-5701 hsa-miR-218-1-3p hsa-miR-8082 hsa-miR-4446-5p hsa-miR-591 hsa-miR-4272 hsa-miR-92a-3p hsa-miR-6821-3p hsa-miR-5582-5p hsa-miR-6715b-5p hsa-miR-6865-5p hsa-miR-3146 hsa-miR-376a-3p
hsa-let-7f-5p hsa-miR-519b-5p hsa-miR-4484 hsa-miR-3529-5p hsa-miR-562 hsa-miR-642a-3p hsa-miR-610 hsa-miR-3184-3p hsa-miR-3168 hsa-miR-6742-3p hsa-miR-4432 hsa-miR-188-3p hsa-miR-6878-5p hsa-miR-1976 hsa-miR-31-3p hsa-miR-4645-5p hsa-miR-5093 hsa-miR-4502 hsa-miR-6131 hsa-miR-6815-5p hsa-miR-3650 hsa-miR-6734-5p hsa-miR-4318 hsa-miR-10a-5p hsa-miR-219b-3p
hsa-miR-4728-5p hsa-miR-6752-5p hsa-let-7a-5p hsa-miR-5680 hsa-miR-6851-3p hsa-miR-6851-5p hsa-miR-6738-3p hsa-miR-3655 hsa-miR-128-3p hsa-miR-4705 hsa-miR-5690 hsa-miR-149-3p hsa-miR-6780b-5p hsa-miR-4303 hsa-miR-450a-1-3p hsa-miR-7155-5p hsa-miR-4428 hsa-miR-324-3p hsa-miR-6807-5p hsa-miR-6852-3p hsa-miR-379-5p hsa-miR-7151-3p hsa-miR-6760-5p hsa-miR-513c-3p hsa-miR-4524b-3p
hsa-miR-6514-5p hsa-miR-4775 hsa-miR-4677-5p hsa-miR-744-5p hsa-miR-891a-3p hsa-miR-1295a hsa-miR-3130-3p hsa-miR-6790-3p hsa-miR-367-5p hsa-miR-6848-3p hsa-miR-342-5p hsa-miR-3689b-3p hsa-miR-4654 hsa-miR-4433a-3p hsa-miR-1250-3p hsa-miR-876-5p hsa-miR-4279 hsa-miR-4801 hsa-miR-4733-3p hsa-miR-4514 hsa-miR-200c-3p hsa-miR-6792-3p hsa-miR-5091 hsa-miR-451b hsa-miR-203b-5p
hsa-miR-6739-3p hsa-miR-6827-3p hsa-miR-570-5p hsa-miR-921 hsa-miR-1277-5p hsa-miR-6834-5p hsa-miR-328-3p hsa-miR-744-3p hsa-miR-6128 hsa-miR-6801-5p hsa-miR-6875-5p hsa-miR-6512-3p hsa-miR-6849-3p hsa-miR-4669 hsa-miR-150-5p hsa-miR-543 hsa-miR-7160-5p hsa-miR-7703 hsa-miR-6080 hsa-miR-1252-3p hsa-miR-4528 hsa-miR-548ba hsa-miR-3909 hsa-miR-520f-5p hsa-miR-7847-3p
hsa-miR-8072 hsa-miR-6808-5p hsa-miR-3122 hsa-miR-1225-3p hsa-miR-8485 hsa-miR-6766-5p hsa-miR-548as-3p hsa-miR-665 hsa-miR-6761-5p hsa-miR-3180-5p hsa-miR-1255b-2-3p hsa-miR-216a-3p hsa-miR-1180-3p hsa-miR-6746-5p hsa-miR-6514-3p hsa-miR-455-3p hsa-miR-3914 hsa-miR-6873-5p hsa-miR-372-5p hsa-miR-3138 hsa-miR-5693 hsa-miR-6791-3p hsa-miR-3606-3p hsa-miR-6779-5p hsa-miR-7111-5p
hsa-miR-877-5p hsa-miR-6778-3p hsa-miR-4648 hsa-miR-3167 hsa-miR-766-3p hsa-miR-1290 hsa-miR-6805-3p hsa-miR-6870-3p hsa-miR-4723-3p hsa-miR-4701-3p hsa-miR-483-5p hsa-miR-6722-3p hsa-miR-571 hsa-miR-6872-3p hsa-miR-4762-3p hsa-miR-6134 hsa-miR-4457 hsa-miR-4537 hsa-miR-30c-5p hsa-miR-5704 hsa-miR-192-5p hsa-miR-15a-3p hsa-miR-1264 hsa-miR-3689c hsa-miR-5688
hsa-miR-4777-5p hsa-miR-30c-2-3p hsa-miR-6502-5p hsa-miR-17-3p hsa-miR-222-5p hsa-miR-6893-5p hsa-miR-568 hsa-miR-1910-3p hsa-miR-4726-5p hsa-miR-4323 hsa-miR-4800-5p hsa-miR-4271 hsa-miR-6800-3p hsa-miR-149-5p hsa-miR-548an hsa-miR-5692b hsa-miR-548ao-5p hsa-miR-6788-5p hsa-miR-6895-5p hsa-miR-6133 hsa-miR-125b-2-3p hsa-miR-221-3p hsa-miR-374a-5p hsa-miR-5692c hsa-miR-4725-3p
hsa-miR-650 hsa-miR-4670-3p hsa-miR-6870-5p hsa-miR-495-3p hsa-miR-3679-5p hsa-miR-3120-3p hsa-miR-6755-5p hsa-miR-17-5p hsa-miR-30d-5p hsa-miR-18a-3p hsa-miR-6840-3p hsa-miR-30e-5p hsa-miR-182-5p hsa-miR-214-5p hsa-miR-3671 hsa-miR-4751 hsa-miR-552-5p hsa-miR-31-5p hsa-miR-518e-5p hsa-miR-6083 hsa-miR-196a-5p hsa-miR-1909-3p hsa-miR-4768-3p hsa-miR-6129 hsa-miR-4534
hsa-miR-6508-3p hsa-miR-3152-5p hsa-miR-132-3p hsa-miR-4653-5p hsa-miR-518d-5p hsa-miR-125a-5p hsa-miR-302c-5p hsa-miR-6867-5p hsa-miR-183-3p hsa-miR-5583-3p hsa-miR-3155b hsa-miR-574-5p hsa-miR-3157-3p hsa-miR-4476 hsa-miR-4524a-3p hsa-miR-140-5p hsa-miR-1825 hsa-miR-1247-3p hsa-miR-151a-5p hsa-miR-642b-3p hsa-miR-148b-3p hsa-miR-6829-3p hsa-miR-6798-5p hsa-let-7e-5p hsa-miR-4294
hsa-miR-30c-1-3p hsa-miR-125b-5p hsa-miR-548ax hsa-miR-3174 hsa-miR-6780a-3p hsa-miR-6512-5p hsa-miR-6769b-3p hsa-miR-3183 hsa-miR-329-3p hsa-miR-484 hsa-miR-6799-5p hsa-miR-331-3p hsa-miR-1301-3p hsa-miR-523-5p hsa-miR-607 hsa-miR-603 hsa-miR-890 hsa-miR-6130 hsa-miR-488-5p hsa-miR-5588-3p hsa-miR-100-5p hsa-miR-4731-3p hsa-miR-6775-3p hsa-miR-425-3p hsa-miR-1291
hsa-miR-4478 hsa-miR-4467 hsa-miR-6876-5p hsa-miR-3682-5p hsa-miR-1827 hsa-miR-3937 hsa-miR-3126-5p hsa-miR-129-5p hsa-miR-194-3p hsa-miR-1972 hsa-miR-485-5p hsa-miR-6836-3p hsa-miR-4533 hsa-miR-3921 hsa-miR-760 hsa-miR-3681-3p hsa-miR-215-5p hsa-miR-187-3p hsa-miR-5195-3p hsa-miR-6756-5p hsa-miR-7977 hsa-miR-3064-5p hsa-miR-26b-5p hsa-miR-146b-3p hsa-miR-181d-5p
hsa-miR-106a-5p hsa-miR-6842-5p hsa-miR-1288-5p hsa-miR-4289 hsa-miR-139-3p hsa-miR-339-3p hsa-miR-320a-3p hsa-miR-1185-5p hsa-miR-508-5p hsa-miR-6770-5p hsa-miR-6511a-5p hsa-miR-320c hsa-miR-767-5p hsa-miR-296-3p hsa-miR-1233-3p hsa-miR-493-5p hsa-miR-3915 hsa-miR-4649-3p hsa-miR-373-5p hsa-miR-197-3p hsa-miR-376b-3p hsa-miR-3913-5p hsa-miR-608 hsa-miR-6508-5p hsa-miR-4793-3p
hsa-miR-6843-3p hsa-miR-411-5p hsa-miR-369-3p hsa-miR-7162-3p hsa-let-7b-5p hsa-miR-6785-5p hsa-miR-526b-5p hsa-miR-3116 hsa-miR-4763-3p hsa-miR-2467-3p hsa-miR-6513-5p hsa-miR-6729-3p hsa-miR-624-3p hsa-miR-181b-5p hsa-miR-577 hsa-miR-1913 hsa-miR-3974 hsa-miR-6776-5p hsa-miR-4696 hsa-miR-1224-3p hsa-miR-199a-5p hsa-miR-4288 hsa-miR-3170 hsa-miR-210-3p hsa-miR-383-3p
hsa-miR-877-3p hsa-miR-1228-3p hsa-miR-4755-3p hsa-miR-590-3p hsa-miR-181a-5p hsa-miR-6884-5p hsa-miR-30b-5p hsa-miR-6853-5p hsa-miR-4779 hsa-miR-216a-5p hsa-miR-6501-5p hsa-miR-520c-5p hsa-let-7g-3p hsa-miR-3929 hsa-miR-145-5p hsa-miR-3181 hsa-miR-4746-3p hsa-miR-5698 hsa-miR-4309 hsa-miR-6794-5p hsa-miR-23c hsa-miR-5590-5p hsa-miR-1287-5p hsa-miR-18b-3p hsa-miR-505-5p
hsa-miR-8067 hsa-miR-662 hsa-miR-4314 hsa-miR-4269 hsa-miR-199b-5p hsa-miR-7-5p hsa-miR-6753-3p hsa-miR-4257 hsa-miR-2110 hsa-miR-6817-3p hsa-miR-504-5p hsa-miR-1301-5p hsa-miR-4747-5p hsa-miR-29a-5p hsa-miR-6873-3p hsa-miR-4423-5p hsa-miR-92a-2-5p hsa-miR-3173-5p hsa-miR-2114-5p hsa-miR-4736 hsa-miR-6855-5p hsa-miR-197-5p hsa-miR-8089 hsa-miR-3175 hsa-miR-1257
hsa-miR-3688-3p hsa-miR-6768-3p hsa-miR-4642 hsa-miR-8064 hsa-miR-93-5p hsa-miR-30a-5p hsa-miR-589-5p hsa-miR-556-5p hsa-miR-6736-5p hsa-miR-4510 hsa-miR-4517 hsa-miR-6089 hsa-miR-7107-3p hsa-miR-302f hsa-miR-320b hsa-miR-1289 hsa-miR-3605-5p hsa-miR-4329 hsa-miR-6825-5p hsa-miR-4790-3p hsa-miR-1273h-5p hsa-miR-4671-5p hsa-miR-193b-3p hsa-miR-5571-3p hsa-miR-4667-5p
hsa-miR-4799-5p hsa-miR-4753-5p hsa-miR-1-3p hsa-miR-4460 hsa-miR-4433a-5p hsa-miR-5196-5p hsa-let-7c-5p hsa-miR-3613-3p hsa-miR-6074 hsa-miR-656-5p hsa-miR-6811-3p hsa-miR-3936 hsa-miR-6504-5p hsa-miR-1231 hsa-miR-4716-3p hsa-miR-206 hsa-miR-1267 hsa-miR-7976 hsa-miR-4699-3p hsa-miR-4330 hsa-miR-3612 hsa-miR-769-3p hsa-miR-3611 hsa-miR-196b-5p hsa-miR-7156-5p
hsa-miR-518f-5p hsa-miR-6890-5p hsa-miR-5001-3p hsa-miR-4659a-5p hsa-miR-6799-3p hsa-miR-4284 hsa-miR-5197-3p hsa-miR-6501-3p hsa-let-7c-3p hsa-miR-5691 hsa-miR-6875-3p hsa-miR-30b-3p hsa-miR-613 hsa-miR-4691-5p hsa-miR-186-5p hsa-miR-4717-5p hsa-miR-3123 hsa-miR-887-5p hsa-miR-5579-5p hsa-miR-522-5p hsa-miR-340-3p hsa-miR-193b-5p hsa-miR-218-5p hsa-miR-671-5p hsa-miR-6833-5p
hsa-miR-4727-5p hsa-miR-6781-5p hsa-miR-4752 hsa-miR-3714 hsa-miR-1296-5p hsa-miR-7110-3p hsa-miR-602 hsa-miR-324-5p hsa-miR-4673 hsa-miR-7975 hsa-miR-659-3p hsa-miR-371b-5p hsa-miR-3960 hsa-let-7a-2-3p hsa-miR-6891-5p hsa-miR-4451 hsa-miR-3657 hsa-miR-629-3p hsa-miR-3198 hsa-miR-637 hsa-miR-5004-5p hsa-miR-652-3p hsa-miR-615-3p hsa-miR-6516-5p hsa-miR-382-3p
hsa-miR-7110-5p hsa-miR-4536-5p hsa-miR-362-3p hsa-miR-99a-5p hsa-miR-6720-5p hsa-miR-1279 hsa-miR-3135b hsa-miR-526a-5p hsa-miR-3941 hsa-miR-20a-5p hsa-miR-6877-5p hsa-miR-1262 hsa-miR-3689a-3p hsa-miR-205-3p hsa-miR-1207-5p hsa-miR-23a-3p hsa-miR-4650-3p hsa-miR-3132 hsa-miR-5011-5p hsa-miR-1224-5p hsa-miR-99b-5p hsa-miR-4640-5p hsa-miR-147b-3p hsa-miR-4692 hsa-miR-19b-3p
hsa-miR-548c-3p hsa-miR-6880-5p hsa-miR-3928-3p hsa-miR-6722-5p hsa-miR-513b-5p hsa-miR-6832-5p hsa-miR-519a-5p hsa-miR-371a-5p hsa-miR-3173-3p hsa-miR-4776-3p
